Organism: Homo sapiens
Source: Harmonizome dataset GeneRIF Biological Term Annotations
Set type: biological term
Association: gene-biological term associations from literature-supported statements describing functions of genes
Measurement: association by literature curation

Genes (19):
- ABCA2 (ATP binding cassette subfamily A member 2)
- ABCA8 (ATP binding cassette subfamily A member 8)
- ABCB1 (ATP binding cassette subfamily B member 1)
- ABCG2 (ATP binding cassette subfamily G member 2 (JR blood group))
- CCL19 (C-C motif chemokine ligand 19)
- CCL20 (C-C motif chemokine ligand 20)
- CCL21 (C-C motif chemokine ligand 21)
- CD19 (CD19 molecule)
- CTSD (cathepsin D)
- KRAS (KRas proto-oncogene, GTPase)
- SLC11A1 (solute carrier family 11 member 1)
- SLC19A2 (solute carrier family 19 member 2)
- SLC1A2 (solute carrier family 1 member 2)
- SLC1A3 (solute carrier family 1 member 3)
- SLC22A25 (solute carrier family 22 member 25)
- SLC22A7 (solute carrier family 22 member 7)
- SLC2A1 (solute carrier family 2 member 1)
- SULF2 (sulfatase 2)
- TCF3 (transcription factor 3)

Gene set: slc
